selenium compound metabolic process
Arabidopsis thaliana, Gene Ontology annotations

The chemical reactions and pathways involving compounds that contain selenium, such as selenocysteine.

Identifier: GO:0001887
Synonyms: selenium compound metabolism; selenium metabolic process; selenium metabolism
Parent terms: is a metabolic process
Aspect: biological process
Evidence codes: IDA direct assay; IMP mutant phenotype

Genes annotated directly (4):
- APS1 (ATP sulfurylase 1): acts upstream of or within, IMP PMID:15941393
- CPNIFS (chloroplastic NIFS-like cysteine desulfurase): acts upstream of or within, IDA PMID:12427997
- MMT (methionine S-methyltransferase): acts upstream of or within, IMP PMID:12376649
- MTO1 (Pyridoxal phosphate (PLP)-dependent transferases superfamily protein): acts upstream of or within, IDA PMID:14618405
